Organism: Homo sapiens
Source: Probes & Drugs

Targets (5):
- AURKB (aurora kinase B): biochemical pActivity 6.75
- CDK1 (cyclin dependent kinase 1): biochemical pActivity 6.64
- CCNB1 (cyclin B1): biochemical pActivity 6.64
- CDK2 (cyclin dependent kinase 2): biochemical pActivity 7.28
- AURKA (aurora kinase A): biochemical pActivity 8.23

Compound: PD004820
